Organism: Caenorhabditis elegans
Source: Alliance of Genome Resources curated wild-type expression

Genes expressed here (2):
- elt-6 (Transcription factor elt-6): (Nematoda Life Stage, in situ reporter) PMID:11532911
- egl-18 (Putative transcription factor egl-18): (Nematoda Life Stage, in situ reporter) PMID:11532911

Structure: ABaraapppa
embryonic cell
Identifier: WBbt:0005885
Parent terms: is a embryonic cell
